EML6-AS1
Homo sapiens, Enrichr library lncHUB lncRNA Co-Expression

Set type: genes whose expression correlates most with the named gene across public RNA-seq samples
Resource: https://amp.pharm.mssm.edu/lnchub/

Genes (100):
ADAM20 AGO2 AKAP11 ALMS1 ANKRD61 ARHGAP5 ARID1B ARL5B ATXN1 BIRC6 CACNB4 CCDC14 CCDC144A CD200R1L CHORDC1 CLDN20 CXCL5 CXCL8 DGKH DNAH7 DSPP EBLN2 FSIP2 GCNT7 GDAP2
GJE1 GPR18 GPR52 GPR82 H2BC14 H2BC18 HAPSTR1 HYCC2 IL1B INO80D INTS6 KCNRG LCOR LDHAL6B LSMEM1 MAK MBD5 MMS22L MTX3 N4BP2L2 NEBL NFAT5 OCLM OR13H1 OR2D2
OR2D3 OR8B4 OR8B8 PBOV1 PLEKHA3 POU5F2 PRSS48 PSG7 PUS7L RASA2 RC3H1 RGPD5 RGPD6 RGPD8 RLIM SHPRH SLC60A2 SLC9C1 SMG1 SPDYE1 SPDYE16 SPDYE5 SPINT4 SUGT1 SUMO4
TAS2R13 TAS2R19 TAS2R20 TAS2R3 TAS2R30 TAS2R31 TAS2R4 TAS2R43 TAS2R46 TAS2R50 TEX47 TRIM13 TSHZ2 TYW5 UBE3D UBN2 USP45 VMP1 VPS13B WDR27 WDR74 ZMYM2 ZNF124 ZNF451 ZNF460
